Organism: Homo sapiens
Source: miEAA, miRPathDB GO Biological process mature

microRNAs (1):
hsa-miR-196b-5p

microRNA set: negative regulation of calcium ion transmembrane transport
